HSPE1
Homo sapiens, miEAA, NPInter mature

microRNAs (35):
- hsa-miR-1-3p
- hsa-miR-103a-2-5p
- hsa-miR-107
- hsa-miR-1251-5p
- hsa-miR-1267
- hsa-miR-146a-3p
- hsa-miR-146b-3p
- hsa-miR-15b-5p
- hsa-miR-16-1-3p
- hsa-miR-195-3p
- hsa-miR-199a-3p
- hsa-miR-199b-3p
- hsa-miR-200b-5p
- hsa-miR-200c-3p
- hsa-miR-206
- hsa-miR-222-3p
- hsa-miR-3129-5p
- hsa-miR-3164
- hsa-miR-3167
- hsa-miR-338-3p
- hsa-miR-421
- hsa-miR-424-5p
- hsa-miR-4276
- hsa-miR-429
- hsa-miR-497-3p
- hsa-miR-503-3p
- hsa-miR-561-3p
- hsa-miR-582-3p
- hsa-miR-589-3p
- hsa-miR-613
- hsa-miR-633
- hsa-miR-653-5p
- hsa-miR-885-3p
- hsa-miR-9-5p
- hsa-miR-96-3p
